Phenotype: Abnormal circulating neopterin concentration
Species: Homo sapiens
Database: Human Phenotype Ontology gene annotations
Description: Any deviation from the normal concentration of neopterin in the blood circulation.
Identifier: HP:0040206
Parent terms: is a Abnormal circulating nitrogen compound concentration

Genes with this phenotype in their diseases (1):
- PCBD1 (pterin-4 alpha-carbinolamine dehydratase 1): Pterin-4 alpha-carbinolamine dehydratase deficiency (ORPHA:1578, frequent)

Genes in whose patients this phenotype was looked for and not seen (1):
- SPR (sepiapterin reductase): dopa-responsive dystonia due to sepiapterin reductase deficiency (OMIM:612716, 0/2)
